Regulator: RYBP (RING1 and YY1 binding protein)
Species: Homo sapiens
Database: RegNetwork

Targets (11):
- E2F3 (E2F transcription factor 3)
- CBX2 (chromobox 2)
- CASP8 (caspase 8)
- YY1 (YY1 transcription factor)
- CASP10 (caspase 10)
- E2F6 (E2F transcription factor 6)
- RING1 (ring finger protein 1)
- RNF2 (ring finger protein 2)
- FADD (Fas associated via death domain)
- GABPB1 (GA binding protein transcription factor subunit beta 1)
- E2F2 (E2F transcription factor 2)
